Organism: Homo sapiens
Source: Probes & Drugs

Targets (16):
- ALDH1A1 (aldehyde dehydrogenase 1 family member A1): biochemical pActivity 4.65
- CASP6 (caspase 6): biochemical pActivity 4.48
- FBXO3 (F-box protein 3): biochemical pActivity 4.75
- FFP: biochemical pActivity 4.45
- FTL (ferritin light chain): biochemical pActivity 4.5
- HTT (huntingtin): biochemical pActivity 4.45
- KDM4E (lysine demethylase 4E): biochemical pActivity 4.55
- KMT2A (lysine methyltransferase 2A): biochemical pActivity 4.6
- L3MBTL1 (L3MBTL histone methyl-lysine binding protein 1): biochemical pActivity 4.75
- LMNA (lamin A/C): biochemical pActivity 4.7
- MAPT (microtubule associated protein tau): biochemical pActivity 4.72
- MEN1 (menin 1): biochemical pActivity 4.6
- NPSR1 (neuropeptide S receptor 1): biochemical pActivity 4.6
- RORC (RAR related orphan receptor C): biochemical pActivity 4.45
- TGR: biochemical pActivity 5.25
- THRB (thyroid hormone receptor beta): biochemical pActivity 4.38

Compound: PD231152
